Organism: Danio rerio
Source: Alliance of Genome Resources disease annotations
Evidence codes: IEA electronic annotation

Associated genes (1):
- tbc1d24 (TBC1 domain family, member 24): implicated via orthology, IEA based on TBC1D24 (Hsa), sky (Dme)

Disease: DOORS syndrome
A syndrome characterized by sensorineural deafness, onychodystrophy, osteodystrophy, seizures, and intellectual disability that has material basis in homozygous or compound heterozygous mutation in the TBC1D24 gene on chromosome 16p13.3.
Identifier: DOID:0111627
Synonyms: autosomal recessive deafness-onychodystrophy syndrome; brachydactyly due to absence of distal phalanges; deafness, onychodystrophy, osteodystrophy, and mental retardation syndrome; deafness, onychodystrophy, osteodystrophy, impaired intellectual development, and seizures syndrome; deafness-onychodystrophy-osteodystrophy-intellectual disability-seizures syndrome; deafness-onychodystrophy-osteodystrophy-intellectual disability syndrome
Parent terms: is a autosomal recessive disease; is a sensorineural hearing loss; is a intellectual disability; is a syndrome; is a Malformed Nails; is a Congenital Hand Deformities; is a Craniofacial Abnormalities
